# mitochondrial cloud

Organism: Xenopus laevis
Source: Gene Ontology annotations
Aspect: cellular component
Evidence codes: IDA direct assay; ISS sequence or structural similarity

A prominent mass in the cytoplasm of previtellogenic oocytes. The cloud contains both mitochondria and electron-dense granulofibrillar material (GFM) and is the source of germinal granule material.

Genes annotated directly (4):
- grip2.L (glutamate receptor interacting protein 2 L homeolog): located in, IDA PMID:17936745
- pgat.L (Primordial germ cell-associated transcript protein L homeolog): located in, IDA PMID:11784096; IDA PMID:15744663; IDA PMID:16216237; IDA PMID:9622619
- dazl.L (deleted in azoospermia-like L homeolog): located in, IDA PMID:11784096; IDA PMID:15292452; IDA PMID:9486791; ISS
- ddx25.L (DEAD-box helicase 25 L homeolog): located in, IDA PMID:10906480

Shown not to apply (1):
- ddx4.L (DEAD-box helicase 4 L homeolog): located in, IDA PMID:10830432

Identifier: GO:0032019
Synonyms: Balbiani body
Parent terms: is a intracellular membraneless organelle; part of cytoplasm
